Gene set: GOBP_REGULATION_OF_TETRAPYRROLE_METABOLIC_PROCESS
Species: Mus musculus
Database: MSigDB 2026.2.Mm, GO biological process
Description: regulation of tetrapyrrole metabolic process
Exact source: GO:1901401

Members (6):
Abcb10, Abcb7, Clybl, Fam210b, Slc6a9, Srrd
